Gene set: hyperthyroidism
Species: Homo sapiens
Database: Harmonizome dataset GWASdb SNP-Disease Associations
Description: A thyroid gland disease that involves an over production of thyroid hormone. (Human Disease Ontology, DOID_7998)
Link: http://jjwanglab.org/gwasdb/gwasdb2/gwasdb2/go_trait/DOID:7998
Set type: disease
Association: gene-disease associations by manual GWAS curation
Measurement: genetic association by data aggregation from genome-wide association and other genetic association studies

Genes (58):
PDE8B, DIO1, PDE10A, LHX3, TSHR, NFIA, FGF7, TSBP1, PRDM11, C1QTNF6, INSR, SLAMF6, NRG1, GLIS3, HLA-J, LPCAT2, TCF19, CCHCR1, MUC22, ABCF1, FCRL3, ITPR3, TMEM196, HACE1, MOG,
CEP128, DDX39B, TG, FCRL1, RAC2, TNF, CEP43, NELFE, SLA, TAP2, RNASET2, CD5L, BACH2, ABO, FCRL2, CFB, CALD1, LACTB, SLC4A4, VAV1, TASP1, IGF2BP3, CCN4, STAC, RTKN2,
CSMD3, RIN2, CNTNAP2, KALRN, RNF144A, CIPC, ACSF3, IRF2BPL
